GOBP_MITOCHONDRIAL_OUTER_MEMBRANE_PERMEABILIZATION
Homo sapiens, MSigDB 2026.2.Hs, GO biological process

mitochondrial outer membrane permeabilization

Exact source: GO:0097345

Members (25):
TMEM14A, SLC25A5, GSK3A, BOK, TMEM102, GSK3B, MPV17L, SLC35F6, VDAC2, BAK1, HIP1R, CASP6, ZNF205, RHOT2, SIVA1, BCL2L1, MUL1, HSPA1A, BLOC1S2, FZD9, BNIP3, ACAA2, LRRK2, RTL10, RHOT1
